Organism: Mus musculus
Source: CellMarker 2.0
Tissue: Brain
Condition: normal

Marker genes (1):
- Gjb6 (gap junction protein, beta 6): experiment (PMID 33484631)

Cell type: Adult astrocyte, Brain
Papers: Changes in genome architecture and transcriptional dynamics progress independently of sensory experience during post-natal brain development. Cell 2021 (PMID 33484631)
